Systemic Lupus Erythematosus
Homo sapiens, Enrichr library GeDiPNet 2023

Set type: genes associated with a disease
Resource: http://gedipnet.bicnirrh.res.in/

Genes (32):
HLA-DRB1, TREX1, BANK1, UBE2L3, PDCD1, DNASE1L3, CTLA4, FCGR2B, CR2, C1R, IL10, DNASE1, IRAK1, MECP2, PRKCD, BLK, PXK, C4A, TNFSF4, STAT4, KIAA0319L, IRF5, C4B, FCGR3B, ITGAM,
JAZF1, ETS1, PTPN22, TNFAIP3, SPP1, C1QA, TNIP1
